Set: PLNL(WBbt:0004102)
Species: Caenorhabditis elegans
Database: WormEnrichr library Anatomic Associations WormBase 2018
Set type: genes associated with an anatomical structure

Genes (16):
- daf-1 (Cell surface receptor daf-1)
- exc-9 (Cysteine-rich protein 1)
- egl-2 (Potassium voltage-gated channel protein eag)
- unc-32 (V-type proton ATPase 116 kDa subunit a 1)
- inx-13 (Innexin)
- inx-7 (Innexin;Innexin-7)
- mec-1 (BPTI/Kunitz inhibitor domain-containing protein;CRE-MEC-1 protein;Papilin)
- unc-47 (Vesicular GABA transporter)
- cho-1 (High-affinity choline transporter 1)
- ppk-3 (1-phosphatidylinositol-3-phosphate 5-kinase)
- lad-2 (Ig-like domain-containing protein;Neuroglian)
- unc-17 (Vesicular acetylcholine transporter unc-17)
- syg-2 (Nephrin;Synaptogenesis protein syg-2)
- unc-9 (Innexin;Innexin unc-9)
- unc-53 (Adapter protein unc-53;Calponin-homology (CH) domain-containing protein)
- dop-1 (Dopamine receptor 1)
